Organism: Caenorhabditis elegans
Source: WormBase phenotype annotations

Genes whose perturbation gives this phenotype (1):
- tcl-2 (T-cell defective protein 2): (allele) WBPaper00005832

Phenotype: Z4 hermaphrodite lineage variant
Z4 descendants exhibit altered developmental programs in the hermaphrodite compared to their counterparts in control animals.
Identifier: WBPhenotype:0000840
Parent terms: is a hermaphrodite gonadal lineage variant
